Organism: Mus musculus (genes given as human orthologs)
Source: Harmonizome dataset MPO Gene-Phenotype Associations
Set type: phenotype
Association: gene-phenotype associations from phenotyping studies of knockout mice
Measurement: association by various assays depending on phenotype

Genes (141):
RCAN1, TIPE2, TBX21, CD276, STAT1, CD274, NOD2, IER3, CBX5, CD4, GADD45B, HSH2D, VAV1, IL12B, CEBPB, NPY1R, HAVCR1, MAPK14, IL6R, ACKR4, IL33, STK4, CD22, PIK3CG, PDLIM2,
IFNAR2, ZBTB7B, IL12A, CD83, CD28, FAS, ICOS, CCRL2, IL23R, IFNGR2, PRKD2, GPR84, IL7R, AHNAK, IL13RA1, MOG, JUND, SLAMF1, IL13, HLA-E, MAP2K3, PRKCQ, STAT4, NFATC2, IL33R,
AIRE, NOS2, LAT, ZBTB46, SKAP1, FYN, HLA-DMA, TLR4, HLA-DQB1, MIR155, MAP3K4, ICOSLG, IL18R1, TLR9, IL2, NLRP10, RAG2, IL4, MMP3, BCL6, CACNB4, TSLP, LILRB3, NDFIP1, TNFRSF4,
CD74, RIPK2, IL23A, SLAMF6, NFATC1, PCGF2, IL4R, ARHGEF5, CIITA, CACNB3, MPZ, SH2D1A, IL6, SEMA4A, INPP5D, POU2AF1, RRAS2, BHLHE40, RC3H1, PGAP3, CD69, PLXNA1, PTPN13, RAD50, CD247,
IL20RB, IL27RA, CRTAM, SPHK2, ECM1, CXCR2, IL21, ATF3, FCER1G, RHOG, CD27, NFATC2IP, TYK2, IL18, TRIM27, FOXP3, TNFRSF21, CD44, NME2, CD40LG, CD84, IRF5, GADD45G, SAMSN1, FLT3LG,
RGS16, IL21R, CCR6, C3AR1, NFKB1, TNF, PAWR, STAT6, PPIA, IGHM, SUV39H1, PTX3, CD81, REL, CHI3L1, RNF128

Set: abnormal cd4-positive, alpha-beta t cell physiology
any functional anomaly of the subset of T lymphocytes that carry the CD4 marker, recognize intravesicular peptides bound to MHC class-II molecules, and turn on antibody production (Mammalian Phenotype Ontology, MP_0005463)
Link: http://www.informatics.jax.org/searches/Phat.cgi?id=MP:0005463
